# sphingolipids

Organism: Homo sapiens
Source: Harmonizome dataset GeneRIF Biological Term Annotations
Set type: biological term
Association: gene-biological term associations from literature-supported statements describing functions of genes
Measurement: association by literature curation

Genes (22):
ABCB1, ACER1, CERT1, CFTR, EZR, HTR1A, KRAS, MSN, ORMDL1, ORMDL2, ORMDL3, POMC, RAB14, RAB30, RAB43, RDX, SPHK1, SPTLC1, SPTLC3, TECR, TRPM3, VAPA
